# hepatocellular carcinoma (part 1 of 4)

Organism: Homo sapiens
Source: Rat Genome Database disease ontology annotations
Evidence codes: EXP inferred from experiment; HDA high-throughput direct assay; HEP high-throughput expression pattern; IAGP association of genotype and phenotype; IDA direct assay; IEA electronic annotation; IEP expression pattern; IGI genetic interaction; IMP mutant phenotype; ISO sequence orthology; ISS sequence or structural similarity; TAS traceable author statement

A liver carcinoma that has material basis in undifferentiated hepatocytes and located in the liver.

Genes annotated directly (1261):
- A2M: EXP from CTD PMID:15509519; ISO PMID:15509519
- AADAT: EXP from CTD PMID:28284560; IAGP from ClinVar
- AARS2: IAGP from ClinVar; IAGP from ClinVar PMID:28492532
- ABCA1: IAGP from ClinVar; IAGP from ClinVar PMID:15935359; ISO PMID:16941710 | severity, IEP PMID:30580964
- ABCA4 (ATP binding cassette subfamily A member 4): IAGP from ClinVar; IAGP from ClinVar PMID:10090887
- ABCA7: IAGP from ClinVar; IAGP from ClinVar PMID:25741868
- ABCB1: EXP from CTD PMID:17510421; IAGP from ClinVar; ISO PMID:25625052 | susceptibility, IAGP PMID:23488625; IAGP PMID:24175826
- ABCB4: EXP from CTD PMID:22022477; ISS from MouseDO
- ABCC3: IAGP from ClinVar; ISO PMID:25842354
- ABCC6: IAGP from ClinVar PMID:25741868
- ABCE1: IEP PMID:21932399
- ABL1: ISO PMID:32171747
- ACACA: EXP from CTD PMID:21147110
- ACACB: IAGP from ClinVar; IAGP from ClinVar PMID:28492532
- ACAD8: IAGP from ClinVar; IAGP from ClinVar PMID:28492532
- ACE: EXP from CTD PMID:16328049 | susceptibility, IAGP PMID:25208933
- ACER3: IAGP from ClinVar | disease progression, IEP PMID:30097213
- ACKR5: EXP from CTD PMID:28284560
- ACLY: EXP from CTD PMID:21147110; IAGP from ClinVar
- ACO1: IAGP from ClinVar; IAGP from ClinVar PMID:25741868
- ACO2: EXP from CTD PMID:21472284; IAGP from ClinVar
- ACOT9: IAGP from ClinVar; IAGP from ClinVar PMID:25741868
- ACOX1: EXP from CTD PMID:12771043; IAGP from ClinVar
- ACSF3: IAGP from ClinVar; IAGP from ClinVar PMID:25741868
- ACSL4: EXP from CTD PMID:19363144; IAGP from ClinVar
- ACTB: EXP from CTD PMID:19363144
- ACTN4 (actinin alpha 4): IAGP from ClinVar PMID:25741868
- ACVRL1: IAGP from ClinVar PMID:25741868
- ADA2: IAGP from ClinVar PMID:24033266; IAGP from ClinVar PMID:25741868
- ADAMTS1: EXP from CTD PMID:19514085
- ADAMTS10: IAGP from ClinVar; IAGP from ClinVar PMID:25741868
- ADAMTS13: EXP from CTD PMID:28284560
- ADAMTS9: IAGP from ClinVar PMID:25741868
- ADD1: EXP from CTD PMID:19363144; IAGP from ClinVar
- ADGRG7: EXP from CTD PMID:28284560; IAGP from ClinVar
- ADH4: EXP from CTD PMID:28284560
- ADIPOQ (adiponectin, C1Q and collagen domain containing): susceptibility, IAGP PMID:23740135
- ADRA1A: EXP from CTD PMID:28284560
- ADRA2B: EXP from CTD PMID:28284560
- AFP: EXP from CTD PMID:15276417; IAGP from ClinVar; IEP PMID:22392353 | disease progression, IEP PMID:25968302; IEP PMID:28611981 | severity, IEP PMID:22147961 | treatment, ISO PMID:25999787
- AGAP3 (ArfGAP with GTPase domain, ankyrin repeat and PH domain 3): IAGP from ClinVar PMID:25741868
- AGPAT2: IAGP from ClinVar PMID:28492532
- AICDA: ISO PMID:18997814
- AK3: IEP PMID:17203974
- AKR1A1: EXP from CTD PMID:32805337; IAGP from ClinVar
- AKR1B1: IEP PMID:19422879; ISO PMID:21683810
- AKR1B10 (aldo-keto reductase family 1 member B10): EXP from CTD PMID:21472284; IAGP from ClinVar
- AKR1C2 (aldo-keto reductase family 1 member C2): EXP from CTD PMID:21472284
- AKT1: EXP from CTD PMID:32045588 | exacerbates, IEP PMID:37460115 | treatment, ISO PMID:25999787; ISO PMID:31801250
- AKT2: ISO PMID:19309364; ISO PMID:28100771
- ALB (albumin): IAGP from ClinVar; IDA PMID:23892757; IEP PMID:22392353 | susceptibility, IEP PMID:29040987
- ALDH18A1: IAGP from ClinVar; IAGP from ClinVar PMID:28492532
- ALDH2: IAGP from ClinVar | severity, IEP PMID:28027570 | susceptibility, IAGP PMID:12940444; IAGP PMID:18439068; IAGP PMID:1916152; 4 more
- ALDH7A1 (aldehyde dehydrogenase 7 family member A1): IAGP from ClinVar | severity, IEP PMID:30901224
- ALDOC: ISO PMID:3830170
- ALMS1: IAGP from ClinVar; IAGP from ClinVar PMID:28492532
- ALPK3: IAGP from ClinVar PMID:24033266
- ALX4: IEP PMID:28081728; ISO PMID:31132711 | ameliorates, IDA PMID:31132711
- ANGPTL6 (angiopoietin like 6): EXP from CTD PMID:28284560
- ANK3: IAGP from ClinVar; ISO PMID:26652480
- ANKS3: IAGP from ClinVar PMID:25741868
- ANLN: EXP from CTD PMID:28284560
- ANTXR1: treatment, ISO PMID:20650339
- ANXA10: disease progression, IEP PMID:35693827
- ANXA11: IAGP from ClinVar PMID:25741868
- ANXA2 (annexin A2): IAGP from ClinVar; IEP PMID:33675609
- ANXA4: EXP from CTD PMID:21472284
- ANXA6: disease progression, IEP PMID:30901224
- AP2S1: IAGP from ClinVar PMID:24033266
- AP3B1: IAGP from ClinVar; IAGP from ClinVar PMID:25741868
- AP5Z1: IAGP from ClinVar; IAGP from ClinVar PMID:25741868
- APC: EXP from CTD; IAGP from ClinVar; IAGP from OMIM; 20 more
- APCS: EXP from CTD PMID:19363144
- APEX1: EXP from CTD PMID:25109342 | treatment, ISO PMID:33841550
- APLN (apelin): EXP from CTD PMID:28284560
- APOA1: EXP from CTD PMID:21472284 | disease progression, IEP PMID:23935864; IEP PMID:31211449
- APOA2 (apolipoprotein A2): IEP PMID:31211449
- APOA4: disease progression, IEP PMID:31211449
- APOC1: disease progression, IEP PMID:31211449
- APOC2: IEP PMID:31211449
- APOC3: disease progression, IEP PMID:31211449 | susceptibility, IAGP PMID:27547913
- APOC4: disease progression, IEP PMID:31211449
- APOE: IAGP from ClinVar; ISO PMID:21644509
- APOF: EXP from CTD PMID:28284560
- APRT (adenine phosphoribosyltransferase): IAGP from ClinVar PMID:25741868; ISO PMID:6327016
- APTX: IAGP from ClinVar PMID:28492532
- AR: EXP from CTD PMID:18639551
- ARFGEF2: IAGP from ClinVar; IAGP from ClinVar PMID:25741868
- ARG1: IAGP from ClinVar PMID:28492532; IDA PMID:17210712 | disease progression, IEP PMID:30901224
- ARHGAP11A: EXP from CTD PMID:28284560
- ARHGAP44: exacerbates, IEP PMID:31136984
- ARHGEF39: EXP from CTD PMID:28284560
- ARID1A (AT-rich interaction domain 1A): EXP from CTD PMID:22561517; IAGP from ClinVar; IEP PMID:25975202; 1 more | exacerbates, IMP PMID:29136504; ISO PMID:26569409; ISO PMID:29136504 | treatment, ISO PMID:29113912
- ARID1B: EXP from CTD PMID:22634756
- ARID2: EXP from CTD PMID:21822264; IAGP from ClinVar; IEP PMID:28498550 | disease progression, IDA PMID:25701229; IEP PMID:32071245 | exacerbates, IMP PMID:27351279
- ARID3A: EXP from CTD PMID:35179300; IAGP from ClinVar
- ARRB2: treatment, ISO PMID:33841550
- ASF1B: EXP from CTD PMID:28284560
- ASL: IAGP from ClinVar | disease progression, IEP PMID:30901224
- ASNS: ISO PMID:10081
- ASPG: EXP from CTD PMID:28284560
- ASPH: IAGP from ClinVar; IAGP from ClinVar PMID:25741868
- ASPM: EXP from CTD PMID:28284560; IAGP from ClinVar | disease progression, IEP PMID:18676753
- ASS1: IMP PMID:12359751 | disease progression, IEP PMID:30901224
- ATG101: disease progression, IEP PMID:35592424
- ATG7: EXP from CTD PMID:29191453; IAGP from ClinVar
- ATM: EXP from CTD PMID:19919837; IAGP from ClinVar | exacerbates, HEP PMID:12866955
- ATP5PB (ATP synthase peripheral stalk-membrane subunit b): IAGP from ClinVar; IEP PMID:18932288
- ATP5PD: EXP from CTD PMID:21472284
- ATP6V0A4 (ATPase H+ transporting V0 subunit a4): IAGP from ClinVar PMID:17576681
- ATP6V1B2: IAGP from ClinVar; IAGP from ClinVar PMID:25741868
- ATRN: IAGP from ClinVar; IAGP from ClinVar PMID:25741868
- AURKA: EXP from CTD PMID:28284560; IAGP from ClinVar
- AURKB: EXP from CTD PMID:28284560; IAGP from ClinVar
- AXIN1: EXP from CTD PMID:25822088; IAGP from ClinVar; IAGP from OMIM; 4 more | disease progression, IAGP PMID:26968103; IEP PMID:31514071
- AXIN2: IAGP from ClinVar; IEP PMID:11809809
- AZGP1: HEP PMID:26902423; IAGP from ClinVar; ISO PMID:26902423 | disease progression, IEP PMID:22625427; IEP PMID:27993894
- AZIN1: IAGP from ClinVar | disease progression, IDA PMID:23291631
- BANF1: IEP PMID:29059470; ISO PMID:29059470 | treatment, ISO PMID:29059470
- BAX (BCL2 associated X, apoptosis regulator): treatment, ISO PMID:33841550
- BBS2 (Bardet-Biedl syndrome 2): IAGP from ClinVar PMID:25741868
- BCL2: ISO PMID:28100771 | treatment, ISO PMID:33841550
- BCL2L1: EXP from CTD PMID:10629087; ISO PMID:28100771 | treatment, ISO PMID:33841550
- BCO2 (beta-carotene oxygenase 2): EXP from CTD PMID:28284560; IAGP from ClinVar
- BCORL1: disease progression, IEP PMID:29679906
- BHMT: disease progression, IEP PMID:30901224
- BHMT2: severity, IEP PMID:30901224
- BICRA: IAGP from ClinVar; IAGP from ClinVar PMID:25741868
- BID: EXP from CTD PMID:15289866
- BIRC2: IAGP from ClinVar PMID:25741868
- BIRC3: ameliorates, IMP PMID:30368883; IMP PMID:33310033 | exacerbates, IEP PMID:22682366; IEP PMID:22820591 | treatment, IDA PMID:30210622
- BIRC5: EXP from CTD PMID:16086872 | disease progression, HEP PMID:31964418
- BIRC7: exacerbates, HEP PMID:31964418
- BLZF1: disease progression, IEP PMID:26342799
- BMI1: treatment, IMP PMID:26919246
- BMPER: EXP from CTD PMID:28284560; IAGP from ClinVar
- BRAF: EXP from CTD PMID:27222248; IAGP from ClinVar
- BSG: EXP from CTD PMID:36574092
- BTG2: EXP from CTD PMID:18393292
- BUB1: EXP from CTD PMID:28284560
- BUB1B: EXP from CTD PMID:28284560
- C14orf180: EXP from CTD PMID:28284560
- C2CD3: IAGP from ClinVar PMID:25741868
- C3: IAGP from ClinVar; IAGP from ClinVar PMID:25741868; ISO PMID:23245919
- C6: IAGP from ClinVar PMID:16199547
- C8A: IAGP from ClinVar PMID:16199547; IAGP from ClinVar PMID:25741868
- C9: EXP from CTD PMID:19363144; IAGP from ClinVar
- CA12 (carbonic anhydrase 12): IEP PMID:29900055 | ameliorates, ISO PMID:35362480 | disease progression, IEP PMID:31934040; IEP PMID:35362480
- CA2: EXP from CTD PMID:21472284; IAGP from ClinVar
- CA9: IEP PMID:29900055
- CAB39: IMP PMID:28605041 | disease progression, IEP PMID:28605041
- CACNA1H: IAGP from ClinVar; IAGP from ClinVar PMID:25741868
- CACNA1S: IAGP from ClinVar; IAGP from ClinVar PMID:25741868
- CAD (carbamoyl-phosphate synthetase 2, aspartate transcarbamylase, and dihydroorotase): ISO PMID:2888462; ISO PMID:2914957; ISO PMID:7053379
- CADM1: ISO PMID:17428255
- CADM2: IAGP from ClinVar | disease progression, IEP PMID:24240726
- CALML3: severity, HEP PMID:29445139
- CALR: IDA PMID:12096119 | exacerbates, IEP PMID:27055635 | treatment, IMP PMID:24997628
- CAMK2N1: IEP PMID:23651211
- CAP2: EXP from CTD PMID:28284560; IAGP from ClinVar
- CAPN3: IAGP from ClinVar; IAGP from ClinVar PMID:25741868; ISO PMID:10806331
- CAPN5: IAGP from ClinVar PMID:25741868
- CARD11: IAGP from ClinVar PMID:25741868
- CARD14: IAGP from ClinVar PMID:25741868
- CARM1: ISO PMID:23912631
- CASP3: treatment, ISO PMID:29133031; ISO PMID:33841550
- CASP8: EXP from CTD; IAGP from ClinVar; IAGP from OMIM; 1 more | severity, IAGP PMID:28643196 | treatment, ISO PMID:29133031
- CASP9: IAGP from ClinVar | treatment, ISO PMID:29133031
- CAST: IAGP from ClinVar; IAGP from ClinVar PMID:28492532
- CAT: EXP from CTD PMID:33010264 | disease progression, IAGP PMID:21907168
- CBFB: IEP PMID:17094378
- CBL: disease progression, IEP PMID:26474280
- CBLIF: IAGP from ClinVar PMID:25741868
- CBR1: EXP from CTD PMID:21056497
- CBX2: disease progression, IEP PMID:35693827
- CBX4: IDA PMID:24838576 | disease progression, IEP PMID:23943028
- CBX7: IEP PMID:22041561
- CC2D2A (coiled-coil and C2 domain containing 2A): IAGP from ClinVar PMID:28492532
- CCBE1 (collagen and calcium binding EGF domains 1): EXP from CTD PMID:28284560
- CCDC50: IAGP from ClinVar PMID:24033266
- CCDC88C: IAGP from ClinVar PMID:18414213
- CCL1: ISO PMID:26569409
- CCL13: ISO PMID:26569409
- CCL14 (C-C motif chemokine ligand 14): EXP from CTD PMID:28284560
- CCL2: IEP PMID:27980102 | treatment, IDA PMID:12679798; IDA PMID:22402625; ISO PMID:27980102
- CCL23: ISO PMID:26569409
- CCL3: EXP from CTD PMID:16284949
- CCL5: susceptibility, IAGP PMID:21610221; IAGP PMID:22374185 | treatment, ISO PMID:28011329
- CCM2: IAGP from ClinVar PMID:25741868
- CCN1: EXP from CTD PMID:17699798
- CCNA1: EXP from CTD PMID:12029619
- CCNB1: EXP from CTD PMID:28284560
- CCNB2: EXP from CTD PMID:28284560; IAGP from ClinVar
- CCND1 (cyclin D1): EXP from CTD PMID:12029619; ISO PMID:28100771 | susceptibility, IAGP PMID:25851350
- CCND2: IDA PMID:31059558 | disease progression, IDA PMID:33320844 | severity, IEP PMID:33320844 | susceptibility, IAGP PMID:22004425
- CCNE1: EXP from CTD PMID:12029619; ISO PMID:17196522; ISO PMID:29551768 | ameliorates, ISO PMID:28100771
- CCNF: EXP from CTD PMID:28284560; IAGP from ClinVar; IAGP from ClinVar PMID:25741868
- CCNG1: IMP PMID:23804702; ISO PMID:25431954; ISO PMID:27982046 | disease progression, IEP PMID:23804702 | severity, IEP PMID:19584283; IEP PMID:22835824 | treatment, IMP PMID:33543294; ISO PMID:24034575; ISO PMID:26345095
- CCNG2: ISO PMID:27982046
- CCR1: EXP from CTD PMID:16284949
- CD163: EXP from CTD PMID:28284560
- CD274: EXP from CTD PMID:22396772 | disease progression, IEP PMID:21912640; IEP PMID:30267213
- CD276: EXP from CTD PMID:16217749; IAGP from ClinVar
- CD2AP (CD2 associated protein): IAGP from ClinVar; IAGP from ClinVar PMID:25741868
- CD34: EXP from CTD PMID:28284560; IAGP from ClinVar
- CD36: IAGP from ClinVar; IAGP from ClinVar PMID:25741868
- CD40LG: ISO PMID:19016771
- CD5L: EXP from CTD PMID:28284560
- CD68: severity, IEP PMID:28656201
- CDC14A: IAGP from ClinVar; IAGP from ClinVar PMID:24033266
- CDC20: EXP from CTD PMID:28284560; IAGP from ClinVar
- CDC25C: EXP from CTD PMID:28284560; IAGP from ClinVar
- CDC45: EXP from CTD PMID:28284560; IAGP from ClinVar
- CDC6: EXP from CTD PMID:28284560
- CDCA2: EXP from CTD PMID:28284560; IAGP from ClinVar
- CDCA3: EXP from CTD PMID:28284560
- CDCA5: EXP from CTD PMID:28284560
- CDCA8: EXP from CTD PMID:28284560; IAGP from ClinVar | disease progression, IEP PMID:35693827
- CDH1: IAGP from ClinVar; IDA PMID:30697077; ISO PMID:17295234 | severity, IEP PMID:18837082; IEP PMID:30697077; ISO PMID:24840851
- CDH13: EXP from CTD PMID:18425332; IAGP from ClinVar
- CDK1: EXP from CTD PMID:28284560; IAGP from ClinVar; IEP PMID:19136513
- CDK12: IAGP from ClinVar | exacerbates, IEP PMID:31519701
- CDK13: IAGP from ClinVar | onset, IAGP PMID:22912832
- CDK14 (cyclin dependent kinase 14): EXP from CTD PMID:22922871; IAGP from ClinVar
- CDK4: EXP from CTD PMID:26189965; IAGP from ClinVar | treatment, ISO PMID:33841550
- CDKN1B: EXP from CTD PMID:20698225; IAGP from ClinVar
- CDKN1C: severity, IEP PMID:26606000
- CDKN2A: EXP from CTD PMID:25822088; ISO PMID:11301474; ISO PMID:12359353; 1 more | severity, IEP PMID:16317707
- CDKN2B: EXP from CTD PMID:33010264
- CDKN2C (cyclin dependent kinase inhibitor 2C): EXP from CTD PMID:28284560; IAGP from ClinVar
- CDKN3: EXP from CTD PMID:28284560; IEP PMID:23292002 | severity, IEP PMID:22390936; IEP PMID:27314282 | treatment, IMP PMID:23292002
- CDT1: EXP from CTD PMID:28284560
- CEBPA: EXP from CTD PMID:16288022
- CEBPB: EXP from CTD PMID:14563831; IEP PMID:30659195
- CEBPD: EXP from CTD PMID:14563831
- CELSR3: EXP from CTD PMID:28284560
- CENPA: EXP from CTD PMID:28284560; IAGP from ClinVar; IEP PMID:21956590
- CENPE: EXP from CTD PMID:28284560; IAGP from ClinVar
- CENPF: EXP from CTD PMID:28284560; IAGP from ClinVar
- CENPM: EXP from CTD PMID:28284560
- CENPU (centromere protein U): EXP from CTD PMID:28284560
- CENPW: EXP from CTD PMID:28284560
- CEP131 (centrosomal protein 131): EXP from CTD PMID:28284560
- CEP164: IAGP from ClinVar PMID:25741868 | susceptibility, IAGP PMID:22004425
- CEP290: IAGP from ClinVar PMID:25741868
- CEP55: EXP from CTD PMID:28284560
- CEP63: IAGP from ClinVar PMID:18414213
- CEP83: IAGP from ClinVar PMID:25741868
- CEP89: IAGP from ClinVar PMID:17576681
- CES1: IAGP from ClinVar; IEP PMID:19658107; IEP PMID:24259486 | disease progression, IEP PMID:30901224
- CETP: EXP from CTD PMID:28284560
- CFP: EXP from CTD PMID:28284560
- CHAF1B: EXP from CTD PMID:28284560
- CHD1L: IAGP from ClinVar; IAGP from ClinVar PMID:28492532
- CHD4: HEP PMID:28486105 | exacerbates, HEP PMID:32070428; IEP PMID:26095183
- CHD5: IEP PMID:26517514
- CIB1: IAGP from ClinVar PMID:25741868
- CKAP2L: EXP from CTD PMID:28284560
- CKAP4: disease progression, IEP PMID:30901224
- CLCN2: IAGP from ClinVar; IAGP from ClinVar PMID:25741868
- CLDN1: IEP PMID:24696415 | severity, IEP PMID:17270214; IEP PMID:24815833
- CLEC1B: EXP from CTD PMID:28284560
- CLEC4G: EXP from CTD PMID:28284560
- CLEC4M: EXP from CTD PMID:28284560
- CLPTM1L: IAGP from ClinVar | disease progression, IAGP PMID:29042796 | susceptibility, IAGP PMID:25339005
- CLTCL1: IAGP from ClinVar PMID:22511880
- CLTRN: EXP from CTD PMID:28284560
- CNDP1 (carnosine dipeptidase 1): EXP from CTD PMID:28284560
- CNTNAP1: IAGP from ClinVar PMID:25741868
- CNTNAP4: EXP from CTD PMID:28284560; IAGP from ClinVar
- COG2: IAGP from ClinVar; IAGP from ClinVar PMID:25741868
- COG4: IAGP from ClinVar PMID:16199547
- COL11A2: IAGP from ClinVar; IAGP from ClinVar PMID:25741868
- COL13A1: IAGP from ClinVar; IAGP from ClinVar PMID:28492532
- COL15A1: EXP from CTD PMID:28284560; IAGP from ClinVar
- COL18A1: IAGP from ClinVar | severity, ISO PMID:15739185
- COL1A2: IAGP from ClinVar; IAGP from ClinVar PMID:25741868; IAGP from ClinVar PMID:28492532
- COL3A1: IAGP from ClinVar; IAGP from ClinVar PMID:22001912
- COL4A1: IAGP from ClinVar; IAGP from ClinVar PMID:22522439
- COL4A2: IAGP from ClinVar PMID:22209247; IAGP from ClinVar PMID:25741868
- COL4A5: IAGP from ClinVar PMID:24033266
- COL5A2: IAGP from ClinVar; IAGP from ClinVar PMID:28492532
- COL6A2 (collagen type VI alpha 2 chain): IAGP from ClinVar PMID:12840783
- COL7A1: IAGP from ClinVar; IAGP from ClinVar PMID:25741868
- COLEC10: EXP from CTD PMID:28284560
- COMT: EXP from CTD PMID:15341023
- COPB2: IAGP from ClinVar; IAGP from ClinVar PMID:28492532
- COPS5: EXP from CTD PMID:20698225; IAGP from ClinVar | severity, IEP PMID:26606000
- COX7B2: EXP from CTD PMID:28284560
- CP: EXP from CTD PMID:19229483; IAGP from ClinVar
- CPEB3 (cytoplasmic polyadenylation element binding protein 3): EXP from CTD PMID:28284560
- CPLANE1: IAGP from ClinVar; IAGP from ClinVar PMID:25741868
- CPS1: IAGP from ClinVar; IAGP from ClinVar PMID:16199547; IAGP from ClinVar PMID:25741868 | disease progression, IEP PMID:30901224
- CPT2: IAGP from ClinVar PMID:10090476
- CRHBP: EXP from CTD PMID:28284560
- CRP: EXP from CTD PMID:19363144
- CRTAP: IAGP from ClinVar PMID:16199547
- CSF1R: IEP PMID:14969845; IEP PMID:32760707 | exacerbates, HEP PMID:20551429; IDA PMID:11412385 | severity, IDA PMID:32724427
- CSF2: treatment, ISO PMID:12731087
- CSK: IEP PMID:9918913
- CSMD1: EXP from CTD PMID:28284560; IAGP from ClinVar
- CSPG4: EXP from CTD PMID:28284560; IAGP from ClinVar
- CSRNP1: EXP from CTD PMID:28284560
- CTLA4: IEP PMID:28648905 | susceptibility, IAGP PMID:23432218
- CTNNA1 (catenin alpha 1): IAGP from ClinVar; IAGP from ClinVar PMID:28492532
- CTNNB1: EXP from CTD PMID:20118494; IAGP from ClinVar; IAGP from OMIM; 9 more | exacerbates, IAGP PMID:27276713 | severity, IAGP PMID:19101982 | susceptibility, IAGP PMID:26968103; IAGP PMID:28328801
- CTSB: IAGP from ClinVar; ISO PMID:15641152
- CTSD: EXP from CTD PMID:21472284
- CTSL: ISO PMID:15641152
- CUBN: IAGP from ClinVar PMID:25741868
- CUL3: IAGP from ClinVar PMID:25741868
- CUX1: IAGP from ClinVar; IEP PMID:30561038
- CXCL10 (C-X-C motif chemokine ligand 10): disease progression, IEP PMID:28592115 | treatment, IEP PMID:27245433; ISO PMID:28638480
- CXCL11: ISO PMID:26569409
- CXCL12: EXP from CTD PMID:19363144
- CXCL14: EXP from CTD PMID:28284560
- CXCL8 (C-X-C motif chemokine ligand 8): EXP from CTD PMID:12432545; IEP PMID:30523154 | disease progression, IEP PMID:26078356 | susceptibility, IAGP PMID:24381110
- CXCR4: severity, HEP PMID:30034941 | treatment, IEP PMID:33574707
- CYLD: EXP from CTD PMID:21109933
- CYP17A1: EXP from CTD PMID:15341023
- CYP1A1: EXP from CTD PMID:15341023
- CYP1A2: EXP from CTD PMID:28284560; IAGP from ClinVar
- CYP24A1: ameliorates, HDA PMID:20345479
- CYP26B1 (cytochrome P450 family 26 subfamily B member 1): disease progression, IEP PMID:35693827
- CYP2B6: EXP from CTD PMID:28284560; IAGP from ClinVar
- CYP2C19: IAGP from ClinVar | susceptibility, IAGP PMID:11021356
- CYP2C8: EXP from CTD PMID:28284560; IAGP from ClinVar
- CYP2E1 (cytochrome P450 family 2 subfamily E member 1): EXP from CTD PMID:15162526; IAGP PMID:20364586; IAGP PMID:29765251
- CYP39A1: EXP from CTD PMID:28284560
- CYP4A11: EXP from CTD PMID:28284560; IAGP from ClinVar
- DAB2IP: IEP PMID:31176165 | severity, IEP PMID:22168621
- DBH (dopamine beta-hydroxylase): EXP from CTD PMID:28284560
- DBT: IAGP from ClinVar PMID:25741868
- DCAF4L2: EXP from CTD PMID:28284560
- DCN (decorin): EXP from CTD PMID:28284560
- DDC: IAGP from ClinVar; IAGP from ClinVar PMID:25741868
- DDR1: ISO PMID:33173221 | severity, IEP PMID:33173221
- DDR2: IAGP from ClinVar | disease progression, IEP PMID:26362312 | treatment, IEP PMID:33969575
- DDX3X: exacerbates, ISO PMID:30297359 | sexual dimorphism, IEP PMID:16301996
- DEPDC1: EXP from CTD PMID:28284560
- DEPDC1B: EXP from CTD PMID:28284560; IAGP from ClinVar
- DEPDC5: EXP from CTD PMID:21725309; IAGP from ClinVar; IAGP from ClinVar PMID:25741868
- DGKE: IAGP from ClinVar PMID:25741868
- DIAPH1: IAGP from ClinVar; IAGP from ClinVar PMID:28492532
- DICER1: IAGP from ClinVar | susceptibility, IAGP PMID:23868705
- DIPK2B: EXP from CTD PMID:28284560
- DIRAS3 (DIRAS family GTPase 3): EXP from CTD PMID:28284560
- DLD: IAGP from ClinVar; IAGP from ClinVar PMID:25741868
- DLGAP1-AS2: severity, IEP PMID:33195697
- DLGAP5 (DLG associated protein 5): EXP from CTD PMID:28284560
- DLK1: ISO PMID:26569409
- DMGDH: IAGP from ClinVar PMID:25741868 | disease progression, IEP PMID:30901224
- DMXL2: IAGP from ClinVar; IAGP from ClinVar PMID:25741868
- DNAH5: IAGP from ClinVar; IAGP from ClinVar PMID:24033266; IAGP from ClinVar PMID:28492532
- DNAJC13: IAGP from ClinVar; IAGP from ClinVar PMID:25393719; IAGP from ClinVar PMID:25741868
- DNAJC6: EXP from CTD PMID:28284560
- DNASE1L3: EXP from CTD PMID:28284560
- DNMT1: IAGP from ClinVar PMID:28492532
- DNMT3A: IEP PMID:15885882
- DNMT3B: IAGP from ClinVar; IEP PMID:15885882
- DOCK2: IAGP from ClinVar; IAGP from ClinVar PMID:25741868
- DOCK8: IAGP from ClinVar; IAGP from ClinVar PMID:24033266
- DPYD: EXP from CTD PMID:18019677
- DSCAML1: IAGP from ClinVar PMID:25741868
- DSE: IAGP from ClinVar PMID:25741868
- DSN1: disease progression, IEP PMID:30136646
- DTL: EXP from CTD PMID:28284560
- DTNBP1: IAGP from ClinVar PMID:25741868
- DUXAP9 (double homeobox A pseudogene 9): EXP from CTD PMID:34086387
- DYNC2I2 (dynein 2 intermediate chain 2): IAGP from ClinVar; IAGP from ClinVar PMID:17576681; IAGP from ClinVar PMID:28492532
- DYNLRB1: IEP PMID:11750132
- DYNLRB2: IEP PMID:11750132
- DYSF: IAGP from ClinVar; IAGP from ClinVar PMID:17698709; IAGP from ClinVar PMID:25741868
- E2F1: EXP from CTD PMID:12029619
- E2F8: EXP from CTD PMID:28284560
- EAF2: EXP from CTD PMID:20564326
- ECM1 (extracellular matrix protein 1): EXP from CTD PMID:28284560; IAGP from ClinVar
- ECT2: EXP from CTD PMID:28284560; IAGP from ClinVar
- EDN3: IAGP from ClinVar PMID:24033266
- EDNRB (endothelin receptor type B): IAGP from ClinVar PMID:28492532
- EEF2: exacerbates, HEP PMID:28060762
- EFEMP1 (EGF-like fibulin extracellular matrix protein 1): disease progression, IEP PMID:23936443
- EFHC1: IAGP from ClinVar PMID:25741868
- EFTUD2: IAGP from ClinVar | ameliorates, IMP PMID:34282556 | severity, IEP PMID:34282556
- EGF: EXP from CTD PMID:9029167; IAGP from ClinVar | susceptibility, IAGP PMID:18167406; IAGP PMID:23790025
- EGFR: EXP from CTD PMID:9029167; IAGP from ClinVar | disease progression, IEP PMID:11355950
- EGR1: EXP from CTD PMID:28284560
- EGR2: EXP from CTD PMID:28284560
- EHD3: EXP from CTD PMID:28284560
- EHHADH: IAGP from ClinVar; IAGP from ClinVar PMID:25741868
- EIF3H: EXP from CTD PMID:14578863; IAGP from ClinVar
- ELMOD3: IAGP from ClinVar PMID:25741868
- ENAH: IAGP from ClinVar | disease progression, IEP PMID:35030977
- ENG: IAGP from ClinVar; ISO PMID:20368095
- ENO1: EXP from CTD PMID:21472284; IAGP from ClinVar
- EOGT: IAGP from ClinVar PMID:25741868
- EP300 (EP300 lysine acetyltransferase): ISO PMID:17083329
- EPAS1: EXP from CTD PMID:26735578; IAGP from ClinVar PMID:22992668
- EPCAM: severity, IEP PMID:24616575
- EPHB1 (EPH receptor B1): ISO PMID:28100771
- EPHX1: EXP from CTD PMID:7892276
- EPO: disease progression, IEP PMID:35693827
- EPS8L3: EXP from CTD PMID:28284560
- ERBB3: IAGP from ClinVar | disease progression, IEP PMID:11355950
- ERBB4: IAGP from ClinVar; IAGP PMID:22294845
- ERCC1 (ERCC excision repair 1, endonuclease non-catalytic subunit): IEP PMID:15922480
- ERCC2: IAGP from ClinVar | disease progression, IAGP PMID:28927037 | susceptibility, IAGP PMID:19919686; IAGP PMID:25531380; IAGP PMID:28598207
- EREG: EXP from CTD PMID:35776891
- ERN1: IAGP from ClinVar; IDA PMID:20165882
- ERP29: EXP from CTD PMID:21472284
- ESM1: EXP from CTD PMID:28284560
- ESPL1: IAGP from ClinVar PMID:25741868
- ESR1: EXP from CTD PMID:19363144
- ETFA: EXP from CTD PMID:21472284
- EXO1 (exonuclease 1): EXP from CTD PMID:28284560; IAGP from ClinVar
- EYS: IAGP from ClinVar PMID:16199547; IAGP from ClinVar PMID:25741868
- EZH2: EXP from CTD PMID:28284560; IAGP from ClinVar; IEP PMID:24211739; 2 more | susceptibility, IAGP PMID:24040354
- F2: EXP from CTD PMID:2821104; IAGP from ClinVar | severity, IEP PMID:7620113
- F8: IAGP from ClinVar PMID:25741868
- FABP5: EXP from CTD PMID:21472284; IAGP from ClinVar
- FAH: IAGP from ClinVar; IAGP from ClinVar PMID:11476670; IAGP from ClinVar PMID:23430822
- FAM111B: EXP from CTD PMID:28284560
- FAM180A: EXP from CTD PMID:28284560
- FANCA: IAGP from ClinVar; IAGP from ClinVar PMID:15643609
- FANCD2: EXP from CTD PMID:28284560
- FANCG: IAGP from ClinVar PMID:28492532
- FANCI: EXP from CTD PMID:28284560; IAGP from ClinVar
- FAS: IEP PMID:11274632; ISO PMID:29634416 | treatment, ISO PMID:30737368
- FASLG (Fas ligand): IEP PMID:11274632
- FASN: EXP from CTD PMID:14563831; IAGP from ClinVar

Identifier: DOID:684
Synonyms: adult liver cancer; adult liver cancers; HCC; hepatocellular cancer; hepatocellular cancers; hepatocellular carcinomas
Parent terms: is a adenocarcinoma; is a liver carcinoma
Child terms with annotated genes: childhood hepatocellular carcinoma (1); Ruijs-Aalfs syndrome (1); fibrolamellar carcinoma (4); hepatocellular clear cell carcinoma (5); aflatoxins-related hepatocellular carcinoma (2); Hepatoblastoma Caused By Somatic Mutation (2)
